# negative regulation of glial cell apoptotic process

Organism: Macaca mulatta
Source: Gene Ontology annotations
Aspect: biological process
Evidence codes: IEA electronic annotation

Any process that stops, prevents, or reduces the frequency, rate, or extent of glial cell apoptotic process.

Genes annotated directly: involved in, IEA (6):
- DLL1 (delta like canonical Notch ligand 1)
- PRKCA (protein kinase C alpha)
- PRKCD (protein kinase C delta)
- PRKCH (protein kinase C eta)
- PRKCI (protein kinase C iota)
- TREM2 (triggering receptor expressed on myeloid cells 2)

Further genes annotated to more specific terms (1):
- GAS6 (growth arrest specific 6)

Identifier: GO:0034351
Synonyms: down regulation of glial cell apoptosis; down-regulation of glial cell apoptosis; downregulation of glial cell apoptosis
Parent terms: is a regulation of glial cell apoptotic process; is a negative regulation of apoptotic process
Regulates: negatively regulates glial cell apoptotic process
Child terms with annotated genes: negative regulation of oligodendrocyte apoptotic process (1)
